Organism: Mus musculus
Source: miEAA, GO Annotations indirect mature

microRNAs (8):
- mmu-let-7b-5p
- mmu-miR-181a-5p
- mmu-miR-26a-5p
- mmu-miR-329-3p
- mmu-miR-362-3p
- mmu-miR-375-3p
- mmu-miR-466i-3p
- mmu-miR-574-5p

microRNA set: kininogen binding (GO:0030984)
